organism hypersensitive desiccation
Caenorhabditis elegans, WormBase phenotype annotations

Animals respond to less severe drought-like conditions or a shorter exposure compared to control animals.

Identifier: WBPhenotype:0001418
Parent terms: is a organism desiccation response variant

Genes whose perturbation gives this phenotype (44):
- icl-1 (Malate synthase): (allele) WBPaper00049478
- fat-3 (Delta(6)-fatty-acid desaturase fat-3;Fatty acid desaturase domain-containing protein): (allele) WBPaper00044578
- K08H10.17: (allele) WBPaper00062379
- fat-5 (Delta(9)-fatty-acid desaturase fat-5): (allele) WBPaper00044578
- osm-9 (Ion transport domain-containing protein): (allele) WBPaper00044578
- lea-1 (Plant Late Embryo Abundant (LEA) related): (allele) WBPaper00062379; (RNAi) WBPaper00024566; (RNAi) WBPaper00044578
- bus-5 (dTDP-D-glucose 4,6-dehydratase): (allele) WBPaper00026735
- dur-1 (Dauer Up-Regulated): (allele) WBPaper00044578
- srf-10: (allele) WBPaper00026735
- ctl-1 (Catalase-2): (allele) WBPaper00044578
- uggt-2 (UDP-glucose:Glycoprotein Glucosyltransferase): (allele) WBPaper00044578
- F56D1.13 (ncRNA): (allele) WBPaper00044578
- hsp-16.20 (SHSP domain-containing protein): (allele) WBPaper00044578
- ttbk-5 (non-specific serine/threonine protein kinase): (allele) WBPaper00044578
- B0212.t1 (tRNA-Pro): (allele) WBPaper00044578
- cdr-3 (CaDmium Responsive): (allele) WBPaper00044578
- 21ur-15611 (ncRNA): (allele) WBPaper00035194
- B0212.7 (ncRNA): (allele) WBPaper00044578
- ugt-1 (glucuronosyltransferase): (allele) WBPaper00044578
- daf-6 (SSD domain-containing protein): (allele) WBPaper00044578
- cdr-2 (CaDmium Responsive): (allele) WBPaper00044578
- daf-2 (Insulin-like receptor subunit beta;Protein kinase domain-containing protein;receptor protein-tyrosine kinase): (allele) WBPaper00039951
- cyp-33C9 (CYtochrome P450 family): (allele) WBPaper00044578
- bus-18 (Lysophosphatidylinositol acyltransferase 10): (allele) WBPaper00026735
- try-5 (Trypsin-like protease try-5): (allele) WBPaper00044578
- gpx-6 (Glutathione peroxidase): (allele) WBPaper00044578
- sod-1 (Superoxide dismutase): (allele) WBPaper00044578
- hsp-70 (Heat shock protein 70): (allele) WBPaper00044578
- gpx-2 (Glutathione peroxidase;Glutathione peroxidase 2): (allele) WBPaper00044578
- osm-11 (Notch ligand osm-11): (allele) WBPaper00044578
- fat-4 (Delta(5) fatty acid desaturase fat-4): (allele) WBPaper00044578
- 21ur-8828 (ncRNA): (allele) WBPaper00035194
- cex-1 (Calexcitin-1): (allele) WBPaper00044578
- spds-1 (PABS domain-containing protein): (allele) WBPaper00044578
- C15F1.13 (ncRNA): (allele) WBPaper00044578
- fat-6 (Delta(9)-fatty-acid desaturase fat-6): (allele) WBPaper00044578
- glf-1 (Amine oxidase domain-containing protein): (allele) WBPaper00035194
- fat-7 (Delta(9)-fatty-acid desaturase fat-7): (allele) WBPaper00044578
- cex-2 (Calexcitin-2): (allele) WBPaper00044578
- bus-16: (allele) WBPaper00026735
- bus-4 (N-acetylgalactosaminide beta-1,3-galactosyltransferase): (allele) WBPaper00026735
- srf-3 (UDP-galactose/UDP-N-acetylglucosamine transporter srf-3): (allele) WBPaper00026735
- bus-17 (Hexosyltransferase): (allele) WBPaper00026735
- W06D12.8 (ncRNA): (allele) WBPaper00044578
